Aland island eye disease
Homo sapiens, Enrichr library Rare Diseases AutoRIF ARCHS4 Predictions

Set type: genes associated with a disease
Resource: https://amp.pharm.mssm.edu/geneshot/

Genes (200):
SLC6A7, GNAO1, IQSEC3, CA11, KCNC1, RIMS3, SLC8A2, TMEM235, SV2A, GABRD, NCS1, HPCAL4, MBP, MAP1A, DLGAP3, BSN, HPCA, LMTK3, BRSK1, CPLX2, PCDHGC5, PRRT1, SULT4A1, TOLLIP, PAQR6,
CHRM1, ADORA1, GRIN1, VSNL1, C1orf115, ATP1A3, MAP3K10, KIF1A, UNC5A, GALNT17, RBFOX3, ASPNAT, SLC17A7, SNCB, SERPINI1, RUNDC3A, SCN2B, GDI1, ATP2B3, CREG2, PLEKHB1, KCNH3, KCNA2, VAMP2, CALY,
SLC22A17, CALM3, BCL2L2, SLC6A1, RP5-1187M17.10, CAMK2B, CLIP3, TPPP, PPP2R2C, GAS7, SYNGR1, LGI3, DNM1, SNPH, SMIM43, NAPB, ADGRB2, EPB41L1, CHN1, SCN1B, CAMKK2, HCN2, SV2B, APBB1, RAPGEF4,
CTIF, PPP3R1, SYT1, SYN2, PALM, KNDC1, SLC1A2, DIRAS2, GRIN2A, ARHGEF4, TMEM130, SLC12A5, SPTBN1, DNAJC6, APLP1, NRXN2, AK5, PNMA8B, NPTXR, B3GAT1, DLGAP1, CLSTN3, TUBB4A, ADAM11, DDN,
KCNJ9, ABCA2, CHD5, KCNQ2, NDRG4, THRA, KIAA0513, HAPLN4, PTGDS, FAM163B, CPNE6, TEF, STX1A, PITPNM3, CASKIN1, SCAMP5, NGB, GABARAPL1, MTURN, SLC6A17, KCNJ4, YWHAH, KIF5A, CCK, AGAP2,
PDZD4, PHYHIP, TMEM151B, RAP1GAP, KCNS1, FAIM2, ATP2B2, PREPL, NDRG2, ANKRD24, PHF24, CNTNAP1, CARNS1, KCNF1, IDS, OLFM1, TMEM151A, CADM3, NGEF, CPLX1, CABP1, SPTBN4, RAB6B, SYNPO, SEPTIN4,
RBFOX1, STXBP1, PTPN5, CACNG3, CAMK2N1, RPH3A, PRRT2, GABBR1, PRKCE, CAMK2A, STX1B, TOM1L2, SYT7, PRKAR1B, MAPRE3, SNAP91, DLG4, NCDN, ARPP21, NRGN, GABRA1, UNC13A, FBXL16, KCNT1, SLC25A23,
RASGRF1, CDK5R2, CALM1, PACSIN1, MAPK8IP2, ZNF365, MGAT5B, JPH3, PPFIA4, PIANP, CEND1, SEPTIN5, ARHGDIG, SNAP25, LYNX1, SCN4B, RAB3A, MAPK8IP1, PSD, KCNC2, DIRAS1, PDE2A, ARHGEF25, TMEM59L, NPTX1
